GO0034616 response to laminar fluid shear stress
Homo sapiens, miEAA, miRWalk GO mature

microRNAs (36):
hsa-miR-100-5p, hsa-miR-103a-3p, hsa-miR-10a-5p, hsa-miR-124-3p, hsa-miR-125b-5p, hsa-miR-141-3p, hsa-miR-155-5p, hsa-miR-15b-5p, hsa-miR-16-5p, hsa-miR-193b-3p, hsa-miR-19a-3p, hsa-miR-200b-3p, hsa-miR-208a-3p, hsa-miR-21-5p, hsa-miR-216a-5p, hsa-miR-217-5p, hsa-miR-222-3p, hsa-miR-24-3p, hsa-miR-25-3p, hsa-miR-26a-5p, hsa-miR-26b-5p, hsa-miR-27a-3p, hsa-miR-29a-3p, hsa-miR-30c-5p, hsa-miR-31-5p,
hsa-miR-335-5p, hsa-miR-33a-5p, hsa-miR-33b-5p, hsa-miR-375-3p, hsa-miR-520h, hsa-miR-633, hsa-miR-744-5p, hsa-miR-758-3p, hsa-miR-9-5p, hsa-miR-92a-3p, hsa-miR-98-5p
